Organism: Homo sapiens
Source: miEAA, miRTarBase mature

microRNAs (15):
- hsa-miR-1237-3p
- hsa-miR-3127-3p
- hsa-miR-4469
- hsa-miR-6756-3p
- hsa-miR-4677-3p
- hsa-miR-1470
- hsa-miR-9-5p
- hsa-miR-3182
- hsa-miR-4667-3p
- hsa-miR-7106-3p
- hsa-miR-5088-3p
- hsa-miR-324-3p
- hsa-miR-3907
- hsa-miR-548q
- hsa-miR-4679

microRNA set: CXXC5
